Organism: Homo sapiens
Source: MSigDB 2026.2.Hs, Human Phenotype Ontology

Members (101):
- ADPRS (ADP-ribosylserine hydrolase)
- AGTPBP1 (ATP/GTP binding carboxypeptidase 1)
- AIFM1 (apoptosis inducing factor mitochondria associated 1)
- ANG (angiogenin)
- ANXA11 (annexin A11)
- ASAH1 (N-acylsphingosine amidohydrolase 1)
- ATP11A (ATPase phospholipid transporting 11A)
- ATP1A2 (ATPase Na+/K+ transporting subunit alpha 2)
- ATXN10 (ataxin 10)
- ATXN2 (ataxin 2)
- ATXN3 (ataxin 3)
- BIN1 (bridging integrator 1)
- CACNA1A (calcium voltage-gated channel subunit alpha1 A)
- CCNF (cyclin F)
- CFAP410 (cilia and flagella associated protein 410)
- CFL2 (cofilin 2)
- CHCHD10 (coiled-coil-helix-coiled-coil-helix domain containing 10)
- CHMP2B (charged multivesicular body protein 2B)
- DAO (D-amino acid oxidase)
- DCTN1 (dynactin subunit 1)
- DENND5A (DENN domain containing 5A)
- DNM1L (dynamin 1L)
- DNM2 (dynamin 2)
- DYSF (dysferlin)
- EGR2 (early growth response 2)
- ERBB4 (erb-b2 receptor tyrosine kinase 4)
- EXOSC3 (exosome component 3)
- EXOSC8 (exosome component 8)
- EXOSC9 (exosome component 9)
- FIG4 (FIG4 phosphoinositide 5-phosphatase)
- FUS (FUS DNA/RNA binding protein)
- FXR1 (FMR1 autosomal homolog 1)
- GARS1 (glycyl-tRNA synthetase 1)
- GLE1 (GLE1 RNA export mediator)
- GLT8D1 (glycosyltransferase 8 domain containing 1)
- GTPBP2 (GTP binding protein 2)
- GYG1 (glycogenin 1)
- HINT1 (histidine triad nucleotide binding protein 1)
- HIVEP2 (HIVEP zinc finger 2)
- HNRNPA1 (heterogeneous nuclear ribonucleoprotein A1)
- HSPB1 (heat shock protein family B (small) member 1)
- IFRD1 (interferon related developmental regulator 1)
- KCNK9 (potassium two pore domain channel subfamily K member 9)
- LGI3 (leucine rich repeat LGI family member 3)
- LRP12 (LDL receptor related protein 12)
- MATR3 (matrin 3)
- MEGF10 (multiple EGF like domains 10)
- MPZ (myelin protein zero)
- MTMR14 (myotubularin related protein 14)
- MYF6 (myogenic factor 6)
- NDC1 (NDC1 transmembrane nucleoporin)
- NDUFS4 (NADH:ubiquinone oxidoreductase subunit S4)
- NEFH (neurofilament heavy chain)
- NEK1 (NIMA related kinase 1)
- NOP56 (NOP56 ribonucleoprotein)
- OPTN (optineurin)
- PEX1 (peroxisomal biogenesis factor 1)
- PFN1 (profilin 1)
- PMP22 (peripheral myelin protein 22)
- POLG (DNA polymerase gamma, catalytic subunit)
- PRPH (peripherin)
- PRRT2 (proline rich transmembrane protein 2)
- PRUNE1 (prune exopolyphosphatase 1)
- PRX (periaxin)
- RMND1 (required for meiotic nuclear division 1 homolog)
- RYR1 (ryanodine receptor 1)
- SBF1 (SET binding factor 1)
- SCN1A (sodium voltage-gated channel alpha subunit 1)
- SCO2 (synthesis of cytochrome C oxidase 2)
- SETX (senataxin)
- SH3TC2 (SH3 domain and tetratricopeptide repeats 2)
- SLC25A21 (solute carrier family 25 member 21)
- SLC25A46 (solute carrier family 25 member 46)
- SLC52A2 (solute carrier family 52 member 2)
- SLC52A3 (solute carrier family 52 member 3)
- SMN1 (survival of motor neuron 1, telomeric)
- SMN2 (survival of motor neuron 2, centromeric)
- SOD1 (superoxide dismutase 1)
- SPTLC1 (serine palmitoyltransferase long chain base subunit 1)
- SQSTM1 (sequestosome 1)
- SYT2 (synaptotagmin 2)
- TAF15 (TATA-box binding protein associated factor 15)
- TARDBP (TAR DNA binding protein)
- TBC1D24 (TBC1 domain family member 24)
- TBCD (tubulin folding cofactor D)
- TBK1 (TANK binding kinase 1)
- TCP1 (t-complex 1)
- TFG (trafficking from ER to golgi regulator)
- TOE1 (target of EGR1, exonuclease)
- TRAK1 (trafficking kinesin protein 1)
- TREM2 (triggering receptor expressed on myeloid cells 2)
- TSPYL1 (TSPY like 1)
- TTC19 (tetratricopeptide repeat domain 19)
- TWNK (twinkle mtDNA helicase)
- UBA1 (ubiquitin like modifier activating enzyme 1)
- UBQLN2 (ubiquilin 2)
- UNC13A (unc-13 homolog A)
- VAPB (VAMP associated protein B and C)
- VCP (valosin containing protein)
- VRK1 (VRK serine/threonine kinase 1)
- VWA1 (von Willebrand factor A domain containing 1)

Set: HP_MUSCLE_FIBRILLATION
Muscle fibrillation. Fine, rapid twitching of individual muscle fibers with little or no movement of the muscle as a whole as ascertained by electromyography (EMG). If a motor neuron or its axon is destroyed, the muscle fibers it innervates undergo denervation atrophy. This leads to hypersensitivity of individual muscle fibers to acetyl choline so that they may contract spontaneously. Isolated activity of individual muscle fibers is generally so fine it cannot be seen through the intact skin, although it can be recorded as a short-duration spike in the EMG. [https://orcid.org/0000-0002-0736-9199]
Exact source: HP:0010546
